Organism: Rattus norvegicus
Source: Rat Genome Database disease ontology annotations
Evidence codes: ISO sequence orthology

Genes annotated directly (31):
- Ephx2 (epoxide hydrolase 2): susceptibility, ISO PMID:16545818
- Il2 (interleukin 2): ameliorates, ISO PMID:28062499
- Il10 (interleukin 10): ameliorates, ISO PMID:28062499
- Nr1i2 (nuclear receptor subfamily 1, group I, member 2): ISO from CTD PMID:29425287
- Tlr4 (toll-like receptor 4): ISO PMID:23457721
- Kcnn4 (potassium calcium-activated channel subfamily N member 4): ameliorates, ISO PMID:28062499; ISO PMID:35149165
- Parp1 (poly (ADP-ribose) polymerase 1): ISO from CTD PMID:18093987
- Mir145 (microRNA 145): disease progression, ISO PMID:30456333
- Il6 (interleukin 6): ameliorates, ISO PMID:28062499
- Fabp4 (fatty acid binding protein 4): ameliorates, ISO PMID:28062499
- Nr1h4 (nuclear receptor subfamily 1, group H, member 4): ISO from CTD PMID:30996006
- Igf1 (insulin-like growth factor 1): treatment, ISO PMID:17916769
- Apoe (apolipoprotein E): ISO from CTD PMID:17438151
- Ccl2 (C-C motif chemokine ligand 2): ameliorates, ISO PMID:28062499
- Fgfr2 (fibroblast growth factor receptor 2): exacerbates, ISO PMID:24075588
- Itgb2 (integrin subunit beta 2): ISO PMID:26188538
- Tlr2 (toll-like receptor 2): ISO PMID:23457721
- Cflar (CASP8 and FADD-like apoptosis regulator): ISO PMID:10623660
- Phactr1 (phosphatase and actin regulator 1): ISO PMID:31980275
- Dll4 (delta like canonical Notch ligand 4): ISO PMID:22699504
- Cd36 (CD36 molecule): ameliorates, ISO PMID:28062499
- Itgb3 (integrin subunit beta 3): severity, ISO PMID:21353223
- Bsg (basigin): ISO from CTD PMID:18647594
- Tnf (tumor necrosis factor): ameliorates, ISO PMID:28062499
- Pf4 (platelet factor 4): severity, ISO PMID:14652645
- Arg1 (arginase 1): ameliorates, ISO PMID:28062499
- Sp1 (Sp1 transcription factor): ISO PMID:18258854
- Carmn (cardiac mesoderm enhancer-associated non-coding RNA): ameliorates, ISO PMID:34289702
- Mir222 (microRNA 222): ISO from CTD PMID:34862716
- Fermt3 (FERM domain containing kindlin 3): severity, ISO PMID:26188538
- Ppargc1a (PPARG coactivator 1 alpha): ameliorates, ISO PMID:28062499

Disease: Plaque, Atherosclerotic
Lesions formed within the walls of ARTERIES.
Identifier: DOID:9000146
Synonyms: Arterial Fatty Streak; Arterial Fatty Streaks; Atheroma; Atheromas; Atheromatous Plaques; Atherosclerotic Plaques
Parent terms: is a Anatomical Pathological Conditions
